# anterior pro-rhombomere neural fold

Organism: Mus musculus
Source: Alliance of Genome Resources curated wild-type expression
Aspect: anatomical structure

Genes expressed here (11):
- Mab21l2 (mab-21-like 2): (TS13, RNA in situ) PMID:10495284
- Pecam1 (platelet/endothelial cell adhesion molecule 1): (TS12, RNA in situ) PMID:7956830
- Sall1 (spalt like transcription factor 1): (TS12, RNA in situ) PMID:14613977
- Tcf12 (transcription factor 12): (TS12, RNA in situ) PMID:15018808
- Sox1 (SRY (sex determining region Y)-box 1): (TS12, immunohistochemistry) PMID:9550729
- Sfn (stratifin): (TS12, RNA in situ) PMID:14613977
- Dlx5 (distal-less homeobox 5): (TS12, RNA in situ) PMID:10433912
- Frat1 (frequently rearranged in advanced T cell lymphomas): (TS12, knock-in reporter) PMID:10534617
- Lfng (LFNG O-fucosylpeptide 3-beta-N-acetylglucosaminyltransferase): (TS13, RNA in situ) PMID:9187150
- Fgfr1 (fibroblast growth factor receptor 1): (TS12, RNA in situ) PMID:1321062
- Zeb1 (zinc finger E-box binding homeobox 1): (TS13, knock-in reporter) PMID:16598713

Further genes annotated to more specific terms (2):
- Itga4 (integrin alpha 4)
- Crabp1 (cellular retinoic acid binding protein I)

Identifier: EMAPA:16151
Parent terms: is a future hindbrain neural fold; part of anterior pro-rhombomere
Child terms with annotated genes: anterior pro-rhombomere neural crest (2)
